Organism: Homo sapiens
Source: DGIdb

Targets (10):
- ATP4A (ATPase H+/K+ transporting subunit alpha): inhibitor; ChEMBL, TEND, TdgClinicalTrial
- ATP4B (ATPase H+/K+ transporting subunit beta): inhibitor; ChEMBL
- CYP2C19 (cytochrome P450 family 2 subfamily C member 19): FDA
- CYP3A5 (cytochrome P450 family 3 subfamily A member 5): PharmGKB
- GCG (glucagon): NCI
- MAPT (microtubule associated protein tau): DTC
- NFE2L2 (NFE2 like bZIP transcription factor 2): DTC
- SLC22A6 (solute carrier family 22 member 6): PharmGKB
- SLC22A8 (solute carrier family 22 member 8): PharmGKB
- VDR (vitamin D receptor): DTC

Compound: PANTOPRAZOLE SODIUM
